# glycerol-3-phosphate dehydrogenase (quinone) activity

Organism: Candidozyma auris
Source: Gene Ontology annotations
Aspect: molecular function
Evidence codes: IEA electronic annotation

Catalysis of the reaction: sn-glycerol 3-phosphate + a quinone = glycerone phosphate + a quinol.

Genes annotated directly (1):
- CJI97_002460: enables, IEA

Identifier: GO:0004368
Parent terms: is a oxidoreductase activity, acting on the CH-OH group of donors, quinone or similar compound as acceptor
